microRNA set: linc1476
Species: Mus musculus
Database: miEAA, NPInter precursor

microRNAs (4):
- mmu-mir-152
- mmu-mir-200b
- mmu-mir-223
- mmu-mir-455
